# Eicosanoid Synthesis(Homo sapiens)

Organism: Homo sapiens
Source: Harmonizome dataset WikiPathways Pathways 2014
Set type: pathway

Genes (21):
- PTGS2 (prostaglandin-endoperoxide synthase 2)
- PNPLA3 (patatin like domain 3, 1-acylglycerol-3-phosphate O-acyltransferase)
- ALOX5 (arachidonate 5-lipoxygenase)
- PNPLA8 (patatin like domain 8, phospholipase A2)
- ALOX15B (arachidonate 15-lipoxygenase type B)
- PLA2G2A (phospholipase A2 group IIA)
- ALOX15 (arachidonate 15-lipoxygenase)
- PTGDS (prostaglandin D2 synthase)
- PTGIS (prostaglandin I2 synthase)
- PTGES2 (prostaglandin E synthase 2)
- PLA2G6 (phospholipase A2 group VI)
- ALOX5AP (arachidonate 5-lipoxygenase activating protein)
- PTGES (prostaglandin E synthase)
- LTA4H (leukotriene A4 hydrolase)
- GGT1 (gamma-glutamyltransferase 1)
- DPEP1 (dipeptidase 1)
- PTGS1 (prostaglandin-endoperoxide synthase 1)
- LTC4S (leukotriene C4 synthase)
- ALOX12 (arachidonate 12-lipoxygenase, 12S type)
- GGT2P (gamma-glutamyltransferase 2, pseudogene)
- TBXAS1 (thromboxane A synthase 1)

Link: http://www.wikipathways.org/instance/WP167_r82702
